# L-cysteine desulfhydrase activity

Organism: Mus musculus
Source: Gene Ontology annotations
Aspect: molecular function
Evidence codes: IEA electronic annotation

Catalysis of the reaction: L-cysteine + H2O = hydrogen sulfide + pyruvate + NH4+ + H+.

Genes annotated directly (1):
- Cth (cystathionine gamma lyase): enables, IEA

Identifier: GO:0080146
Parent terms: is a carbon-sulfur lyase activity
